RPS3
Homo sapiens, miEAA, NPInter mature

microRNAs (44):
hsa-miR-106b-3p, hsa-miR-126-3p, hsa-miR-1283, hsa-miR-1303, hsa-miR-15b-5p, hsa-miR-16-1-3p, hsa-miR-182-3p, hsa-miR-192-3p, hsa-miR-193a-3p, hsa-miR-193b-3p, hsa-miR-19a-3p, hsa-miR-19b-1-5p, hsa-miR-2113, hsa-miR-22-3p, hsa-miR-30e-3p, hsa-miR-3162-5p, hsa-miR-3163, hsa-miR-324-3p, hsa-miR-331-3p, hsa-miR-4282, hsa-miR-493-3p, hsa-miR-504-5p, hsa-miR-508-3p, hsa-miR-511-5p, hsa-miR-520d-3p,
hsa-miR-524-3p, hsa-miR-548a-5p, hsa-miR-548b-3p, hsa-miR-548c-3p, hsa-miR-548d-3p, hsa-miR-548h-5p, hsa-miR-548i, hsa-miR-548j-5p, hsa-miR-548m, hsa-miR-548n, hsa-miR-548p, hsa-miR-548w, hsa-miR-559, hsa-miR-561-3p, hsa-miR-568, hsa-miR-590-3p, hsa-miR-615-3p, hsa-miR-6835-3p, hsa-miR-921
